# Biotin metabolism

Organism: Homo sapiens
Source: miEAA, KEGG mature

microRNAs (71):
- hsa-miR-10b-3p
- hsa-miR-1224-3p
- hsa-miR-1247-3p
- hsa-miR-1267
- hsa-miR-1306-5p
- hsa-miR-146a-3p
- hsa-miR-148a-5p
- hsa-miR-1827
- hsa-miR-203b-3p
- hsa-miR-204-5p
- hsa-miR-211-5p
- hsa-miR-218-5p
- hsa-miR-219b-3p
- hsa-miR-2276-5p
- hsa-miR-2467-3p
- hsa-miR-302f
- hsa-miR-30a-3p
- hsa-miR-30d-3p
- hsa-miR-30e-3p
- hsa-miR-340-5p
- hsa-miR-3620-3p
- hsa-miR-367-5p
- hsa-miR-3691-3p
- hsa-miR-3929
- hsa-miR-3942-3p
- hsa-miR-4257
- hsa-miR-4287
- hsa-miR-4469
- hsa-miR-4478
- hsa-miR-4539
- hsa-miR-4649-3p
- hsa-miR-4652-3p
- hsa-miR-4670-3p
- hsa-miR-4685-3p
- hsa-miR-4722-5p
- hsa-miR-4729
- hsa-miR-4743-3p
- hsa-miR-4767
- hsa-miR-4768-3p
- hsa-miR-5100
- hsa-miR-5193
- hsa-miR-5196-3p
- hsa-miR-5584-3p
- hsa-miR-5696
- hsa-miR-570-3p
- hsa-miR-579-3p
- hsa-miR-587
- hsa-miR-6072
- hsa-miR-6125
- hsa-miR-642a-5p
- hsa-miR-6499-3p
- hsa-miR-6516-5p
- hsa-miR-664a-3p
- hsa-miR-664b-3p
- hsa-miR-6747-3p
- hsa-miR-6749-3p
- hsa-miR-6752-3p
- hsa-miR-6778-3p
- hsa-miR-6791-3p
- hsa-miR-6808-5p
- hsa-miR-6829-3p
- hsa-miR-6832-3p
- hsa-miR-6836-3p
- hsa-miR-6837-3p
- hsa-miR-6870-3p
- hsa-miR-6891-3p
- hsa-miR-6892-3p
- hsa-miR-6893-5p
- hsa-miR-7160-5p
- hsa-miR-8485
- hsa-miR-940
